Organism: Gallus gallus
Source: miRDB v6.0
Method: targets predicted by MirTarget, scored from 50 to 100; a score above 80 is most likely real

Predicted targets, score 80 to 90 (20):
ACSS1A AKR1D1 BCL6 CADM3 CDKAL1 CNP3 CUL5 FEM1C FGF20 GPC5 KLHL20 MKRN4P OLFM1 OVALY PTDSS2 SEC24A TBC1D22B TSKU USP24 WNK1

Predicted targets, score 90 to 100 (7):
- ADAMTSL1 (ADAMTS like 1)
- ATVR1 (serine/threonine-protein kinase receptor)
- H6PD (hexose-6-phosphate dehydrogenase (glucose 1-dehydrogenase))
- MARCHF7 (membrane associated ring-CH-type finger 7)
- PTPRT (protein tyrosine phosphatase, receptor type T)
- RORB (RAR related orphan receptor B)
- SGO1 (shugoshin 1)

Transcript models since retired from RefSeq, score 80 or more (32):
XM_004945308, XM_004946986, XM_004946990, XM_004946993, XM_004948010, XM_015273097, XM_015278667, XM_015279534, XM_015282171, XM_015290127, XM_015290131, XM_015290132, XM_015290133, XM_015290134, XM_015290176, XM_015294096, XM_015296783, XM_015296784, XM_015296785, XM_015296786, XM_015296788, XM_015298163, XM_015298164, XM_015298166, XM_015298167,
XM_015298168, XM_015298169, XM_015298170, XM_015298171, XM_015298736, XM_417344, XM_422176

microRNA: gga-miR-6581-3p
